Organism: Mus musculus
Source: Gene Ontology annotations
Aspect: biological process
Evidence codes: IEA electronic annotation; ISO sequence orthology

Genes annotated directly (4):
- Casp3 (caspase 3): involved in, IEA; ISO
- Casp6 (caspase 6): involved in, IEA; ISO
- Casp7 (caspase 7): involved in, IEA; ISO
- Cpe (carboxypeptidase E): involved in, ISO

GO term: cellular response to staurosporine
Any process that results in a change in state or activity of a cell (in terms of movement, secretion, enzyme production, gene expression, etc.) as a result of a staurosporine stimulus.
Identifier: GO:0072734
Parent terms: is a cellular response to alkaloid; is a response to staurosporine
